Gene set: regulation of Rho protein signal transduction
Species: Homo sapiens
Database: Harmonizome dataset GO Biological Process Annotations 2023
Description: Any process that modulates the frequency, rate or extent of Rho protein signal transduction. (Gene Ontology, GO_0035023)
Link: http://amigo.geneontology.org/amigo/term/GO_0035023
Set type: biological process
Association: gene-biological process associations from curated gene annotations
Measurement: association by literature curation

Genes (74):
LPAR6, ARHGEF28, ARHGDIB, OPHN1, F2RL2, LPAR4, GPR4, ABCA1, ABL1, RTN4R, F2RL1, GPR174, FLCN, ARHGEF2, F2RL3, ARHGDIA, TNFAIP1, SCAI, EPS8L1, DYNLL1, STARD8, AKAP13, ABRA, GPR35, LPAR1,
CUL3, F11R, KCTD13, MYO9B, RIPOR2, CCDC125, EPS8L2, RALBP1, ARRB1, ARHGAP35, MCF2L, ABL2, KCTD10, GPR18, MYOC, GPR65, RAF1, RASIP1, P2RY8, F2R, GPR17, SLC6A2, PDCD10, GPR20, COL3A1,
P2RY10, SYNPO2L, RAC1, KANK2, RIT2, ROBO1, APOE, ADGRG1, GPR55, EPS8, STMN1, KANK1, APOC3, STARD13, PRAG1, APOA1, EPS8L3, BCR, MET, HEG1, ARHGEF3, NELL1, ARHGEF18, ITGA3
